microRNA set: KIF1C
Species: Homo sapiens
Database: miEAA, NPInter mature

microRNAs (37):
- hsa-miR-141-3p
- hsa-miR-634
- hsa-miR-892b
- hsa-miR-6835-3p
- hsa-miR-516a-3p
- hsa-miR-200a-3p
- hsa-miR-424-3p
- hsa-miR-15b-3p
- hsa-miR-3065-3p
- hsa-miR-769-3p
- hsa-miR-29b-2-5p
- hsa-miR-516b-3p
- hsa-miR-497-3p
- hsa-miR-503-5p
- hsa-miR-195-3p
- hsa-miR-1236-3p
- hsa-miR-579-3p
- hsa-miR-608
- hsa-miR-151a-3p
- hsa-miR-221-3p
- hsa-miR-942-5p
- hsa-miR-494-3p
- hsa-miR-6838-5p
- hsa-miR-329-3p
- hsa-miR-3128
- hsa-miR-26a-2-3p
- hsa-miR-149-3p
- hsa-miR-877-3p
- hsa-miR-15a-3p
- hsa-miR-1827
- hsa-miR-664a-3p
- hsa-miR-26a-1-3p
- hsa-miR-362-3p
- hsa-miR-4298
- hsa-miR-708-3p
- hsa-miR-9-3p
- hsa-miR-16-1-3p
